# gga-miR-34c-5p

Organism: Gallus gallus
Source: miRDB v6.0
Method: targets predicted by MirTarget, scored from 50 to 100; a score above 80 is most likely real

Predicted targets, score 80 to 90 (80):
ZHX3 RANBP10 SNTG1 RNF34 APCDD1L ABAT CNEP1R1 LGR4 SCMH1 E2F3 BTG2 BMP3 PRDM11 CDYL TAPBPL TMPRSS3 ARVCF IGF2BP3 TRPC5 AFDN TMEM164 TGM2 UNC5D TPPP GALNT7
CHD1 COL12A1 BRPF3 RELN AFF4 LYPD6 TESK2 RTN4RL1 ARHGAP6 CLOCK H3C34 PSMG4 TRAF6 LHX2 SORCS3 RAI2 ANP32A BNC2 HNF1A DHRS3 SH3BGRL EPS15 CERT1 KRT80 GORASP2
HSBP1 SLC4A7 GMFB MLLT3 LOC427973 ARID4A XRN1 CHGB DCX TBL1XR1 RANGAP1 UHRF2 ITGA8 MYRIP SMTNL2 HPS3 C1orf198 ACBD3 JMJD1C AP3M1 UBAP1 PRRG3 GCG CELF3 TCF7
EFCAB7 EDEM3 OXSR1 TRAF7 PYGB

Predicted targets, score 90 to 100 (40):
UBP1, AKAP6, CASP2, MPP2, TMSB15B, CDK6, LRP1B, ERC1, FOXN2, PDGFRA, ACAT2, NOTCH2, FGFRL1, SOGA1, SCAMP4, ELK4, E2F5, ABR, FAM76A, DLL1, LEF1, WASF1, KIAA1217, GABRA3, NPR3,
USP24, PKP4, EIF4G1, PTPN3, EML5, ACOT6, ATP2B4, PTER, ARHGAP36, NAV3, STRN3, AP1S2, AMER1, MGAT4A, TM9SF3

Transcript models since retired from RefSeq, score 80 or more (59):
- XM_015291427
- XM_015286793
- XM_015278293
- XM_015299623
- XM_421281
- XM_015281790
- XM_015277444
- XM_015293116
- XM_015289870
- XM_015293332
- XM_015286786
- XM_015282033
- XM_015276136
- XM_419584
- XM_004937931
- XM_015299624
- XM_015282432
- XM_015278073
- XM_015294000
- XM_015299625
- XM_015278844
- XM_015282028
- XM_015281996
- XM_015291093
- XM_015290680
- XM_015278895
- XM_004940780
- XM_015284737
- XM_015276135
- XM_015291525
- XM_015281895
- XM_015299621
- XM_015276137
- XM_415932
- XM_015286758
- XM_015296211
- XM_015291426
- XM_015275285
- XM_015299618
- XM_015293213
- XM_015281719
- XM_015289410
- XM_015278535
- XM_015277715
- XM_004935074
- XM_015284736
- XM_015278538
- XM_015290295
- XM_015291124
- XM_015278728
- XM_015277054
- XM_015299096
- XM_015278687
- XM_004935478
- XM_015286800
- XM_015289871
- XM_015282030
- XM_015278775
- XM_015288813
